# heart trabecula formation

Organism: Macaca mulatta
Source: Gene Ontology annotations
Aspect: biological process
Evidence codes: IBA biological aspect of ancestor; IEA electronic annotation

The process of creating a trabecula in the heart. A trabecula is a tissue element in the form of a small beam, strut or rod.

Genes annotated directly (4):
- HEY2 (hes related family bHLH transcription factor with YRPW motif 2): involved in, IEA
- ADGRG6 (adhesion G protein-coupled receptor G6): involved in, IBA
- BMP10 (bone morphogenetic protein 10): involved in, IEA
- RBP4 (retinol binding protein 4): involved in, IEA

Identifier: GO:0060347
Synonyms: cardiac trabecula formation; cardiac trabeculation; heart trabeculation
Parent terms: is a trabecula formation; part of cardiac chamber morphogenesis; part of heart trabecula morphogenesis
